Cell type: pulmonary ionocyte, lung
Species: Homo sapiens
Database: Human Reference Atlas ASCT+B tables
Located in: lobar bronchial epithelium; segmental bronchial epithelium; subsegmental bronchial epithelium
Organ: lung

Gene markers (9):
TSPAN1, ASCL3, FOXI1, ELF3, FXYD3, EPCAM, CLCNKB, BSND, CDH1

Protein markers (1):
CFTR
